Organism: Homo sapiens
Source: MSigDB 2026.2.Hs, KEGG legacy pathways

Members (24):
- SRPRA (SRP receptor subunit alpha)
- SRP19 (signal recognition particle 19)
- SEC11A (SEC11 homolog A, signal peptidase complex subunit)
- SRP9 (signal recognition particle 9)
- HSPA5 (heat shock protein family A (Hsp70) member 5)
- SRP9P1 (signal recognition particle 9 pseudogene 1)
- SEC63 (SEC63 protein translocation regulator)
- OXA1L (OXA1L mitochondrial inner membrane insertase)
- SEC62 (SEC62 preprotein translocation factor)
- SEC61A1 (SEC61 translocon subunit alpha 1)
- SEC61A2 (SEC61 translocon subunit alpha 2)
- SRP54 (signal recognition particle 54)
- SPCS3 (signal peptidase complex subunit 3)
- SRP68 (signal recognition particle 68)
- SEC11C (SEC11 homolog C, signal peptidase complex subunit)
- SRP72 (signal recognition particle 72)
- SEC61G (SEC61 translocon subunit gamma)
- SEC61B (SEC61 translocon subunit beta)
- SRP14 (signal recognition particle 14)
- SRPRB (SRP receptor subunit beta)
- IMMP2L (inner mitochondrial membrane peptidase subunit 2)
- SPCS2 (signal peptidase complex subunit 2)
- SPCS1 (signal peptidase complex subunit 1)
- IMMP1L (inner mitochondrial membrane peptidase subunit 1)

Gene set: KEGG_PROTEIN_EXPORT
Protein export. The protein export is the active transport of proteins from the cytoplasm to the exterior of the cell, or to the periplasmic compartment in Gram-negative bacteria. The sec dependent pathway is the general protein export system that transports newly synthesized proteins into or across the cell membrane. The translocation channel is formed from a conserved trimeric membrane protein complex, called the Sec61/SecY complex. The twin-arginine translocation (Tat) pathway is another protein transport system that transports folded proteins in bacteria, archaea, and chloroplasts. Many Tat systems comprise three functionally different membrane proteins, TatA, TatB, and TatC, but TatA and TatE seem to have overlapping functions, with TatA having by far the more important role.
Exact source: hsa03060
